Organism: Homo sapiens
Source: Harmonizome dataset TISSUES Text-mining Tissue Protein Expression Evidence Scores
Set type: tissue
Association: protein-tissue associations from automated text-mining of biomedical literature
Measurement: association by text-mining

Genes (217):
AAAS, RNF149, PLAT, FAM151B, MIS18A, SLC25A44, GOLGA7, PCNA, MEOX2, PDK2, LDB3, NCBP3, PXMP4, HAS1, NOS3, COL3A1, SETDB2, FGF2, COL5A1, SMUG1, CRP, ADRA1D, GIPC1, XAGE2, TRPC4AP,
SYNRG, ACE, PGRMC1, SNX10, INS, APBB1, DEGS2, F5, F8, F2, AGGF1, VCAM1, BMS1, F3, HBA1, CSPP1, HBA2, KDM6A, C11orf40, ALB, KNG1, CCL2, KLK3, VWF, SLFN12,
PI15, GLB1, RIN3, GJA4, REN, SERPINC1, ICAM1, NEDD8, GJA1, COIL, TCIM, RAD23A, VEGFA, TIMM13, MTO1, SERPINE1, ADRA1A, PDHX, MMP2, APOE, F7, PRRC2A, EDNRA, MUSTN1, IGF1,
PCDH7, USH1G, BIN3, PCP4, KIF20A, PLG, LARGE2, MRGPRD, SMTN, SOD2, MYL9, PSG8, TFPI, CTRB2, MPO, CTRB1, MMP25, DENND2B, CD68, FGF13, PLPP3, OLR1, HOXA10, NOTCH1, EFEMP2,
ANGPT1, SST, EDN1, SERPINB3, SELE, HOXD9, TUBE1, STAB2, MBTPS2, GP1BA, IGLV3-10, SAA1, TMEFF2, FBXL20, HOXD3, CASK, FN1, LYVE1, APOL1, NPPC, HOXA9, SNN, SLC9A2, SLC9A9, ADO,
TSPAN7, ZNF135, SLCO2A1, CS, HIF3A, ADGRL4, CARD16, GDF15, SLC9A5, HTR1F, SLC9A6, UBTF, IKZF3, LARGE1, TTR, PDGFB, CSF2, FCN3, KRT83, MYH11, CCN5, NCOA1, FBLN2, SSTR2, SELP,
IL10RA, APOC1, HYAL2, MMP14, BPIFA1, MMP9, IL1B, APOB, TGFB1, MGAM, FBN1, PIK3C2A, PROS1, LST1, KLK1, DNTT, SMAD3, SLC6A1, PCYT1A, BCS1L, VASP, CD34, PTPRC, MED28, GET4,
MUC4, ESAM, NAA50, CAMK2B, SCN10A, BSG, PTGIR, IL10, PEG10, CXCL8, MOGS, NOVA2, GRHL1, COL1A2, ASNS, UROD, CHL1, MTHFR, WEE1, P2RX4, ARHGEF12, AMH, VIPR1, EPHB4, P2RX1,
FKBP4, APLNR, ERAS, P2RX2, CCNA2, BPI, GCG, GLI2, EFNB2, LCK, XRCC6, CSK, FGF1, HFE, HPGDS, ANGPT2, SELPLG

Gene list: iliac artery
Either of the large arteries supplying blood to the lower trunk and hind limbs and arising by bifurcation of the aorta which in humans occurs at the level of the fourth lumbar vertebra to form one vessel for each side of the body. (BRENDA Tissue and Enzyme Source Ontology, BTO_0004665)
